Organism: Homo sapiens
Source: Harmonizome dataset GO Biological Process Annotations 2025
Set type: biological process
Association: gene-biological process associations from curated gene annotations
Measurement: association by literature curation

Genes (9):
- CYP11B2 (cytochrome P450 family 11 subfamily B member 2)
- LHB (luteinizing hormone subunit beta)
- SYCP2 (synaptonemal complex protein 2)
- AKR1B1 (aldo-keto reductase family 1 member B)
- CYP11B1 (cytochrome P450 family 11 subfamily B member 1)
- TSPO (translocator protein)
- FSHB (follicle stimulating hormone subunit beta)
- CYP11A1 (cytochrome P450 family 11 subfamily A member 1)
- CACNA1H (calcium voltage-gated channel subunit alpha1 H)

Set: C21-steroid hormone biosynthetic process
The chemical reactions and pathways resulting in the formation of C21-steroid hormones, steroid compounds containing 21 carbons which function as hormones. (Gene Ontology, GO_0006700)
Link: http://amigo.geneontology.org/amigo/term/GO:0006700
